Organism: Homo sapiens
Source: miEAA, NPInter mature

microRNAs (36):
hsa-miR-877-3p, hsa-miR-154-3p, hsa-miR-216a-3p, hsa-miR-379-3p, hsa-miR-23c, hsa-miR-326, hsa-miR-296-3p, hsa-miR-218-1-3p, hsa-miR-487a-3p, hsa-miR-361-3p, hsa-miR-519d-3p, hsa-miR-106a-3p, hsa-miR-493-5p, hsa-miR-20b-3p, hsa-miR-4458, hsa-miR-106b-3p, hsa-miR-196b-3p, hsa-miR-144-3p, hsa-miR-363-5p, hsa-miR-372-3p, hsa-miR-4500, hsa-miR-4735-5p, hsa-miR-223-3p, hsa-miR-18a-3p, hsa-miR-5590-3p,
hsa-miR-3529-5p, hsa-miR-302b-3p, hsa-miR-93-3p, hsa-miR-3681-3p, hsa-miR-129-5p, hsa-miR-142-3p, hsa-miR-129-2-3p, hsa-miR-224-5p, hsa-miR-526b-3p, hsa-miR-18b-5p, hsa-miR-330-3p

microRNA set: NONHSAG029773
